NIT2 (Homo sapiens): relations recorded in curated interaction databases

NIT2 interacts with ACAA2 (BioGRID) [PMID 31536960]; ACAT1 (BioGRID) [PMID 31536960]; ACO2 (BioGRID) [PMID 31536960]; AK2 (BioGRID) [PMID 31536960]; ALDH4A1 (BioGRID) [PMID 35831314]; ANXA1 (BioGRID) [PMID 35831314]; ANXA11 (BioGRID) [PMID 35831314]; ANXA5 (BioGRID) [PMID 31536960]; ASS1 (BioGRID) [PMID 35831314]; BRD4 (BioGRID) [PMID 32416067]; BTRC (BioGRID) [PMID 36199071]; CCS (BioGRID) [PMID 31536960]; CFTR (IntAct) [PMID 35156780]; CMPK1 (BioGRID) [PMID 26344197]; COQ6 (BioGRID) [PMID 27499296]; CREB1 (IntAct/BioGRID) [PMID 25609649]; CRYZ (BioGRID) [PMID 35831314]; CTSS (BioGRID) [PMID 35831314]; ENO1 (BioGRID) [PMID 26344197]; ETHE1 (BioGRID) [PMID 31536960]; FDX2 (BioGRID) [PMID 31536960]; GMPS (BioGRID) [PMID 31536960]; GOT2 (BioGRID) [PMID 35831314]; GPI (BioGRID) [PMID 35831314]; GSTO1 (BioGRID) [PMID 31536960].
NIT2 interacts with HLA-A (IntAct) [PMID 34591642]; HNRNPL (BioGRID) [PMID 28611215]; HSF1 (BioGRID) [PMID 36339263]; ISG15 (BioGRID) [PMID 35831314]; LDHA (BioGRID) [PMID 26344197]; LDHB (BioGRID) [PMID 26344197]; LYPLAL1 (BioGRID) [PMID 35831314]; MRPL12 (BioGRID) [PMID 22939629]; NAXE (BioGRID) [PMID 31536960]; NPTN (BioGRID) [PMID 22939629]; NPTX1 (BioGRID) [PMID 22939629]; NQO1 (BioGRID) [PMID 35831314]; NUDT19 (BioGRID) [PMID 35831314]; OPA1 (BioGRID) [PMID 22939629]; PARK7 (BioGRID) [PMID 26344197]; PDIA4 (IntAct/BioGRID) [PMID 30021884]; PEBP1 (BioGRID) [PMID 35831314]; PEDS1 (BioGRID) [PMID 22939629]; PGM1 (BioGRID) [PMID 22939629]; PIR (BioGRID) [PMID 35831314]; PMPCB (BioGRID) [PMID 31536960]; POGLUT3 (BioGRID) [PMID 31536960]; PPA1 (BioGRID) [PMID 31536960]; PPT1 (BioGRID) [PMID 22939629]; PRDX5 (BioGRID) [PMID 26344197].
NIT2 interacts with PRDX6 (BioGRID) [PMID 22939629]; PRKN (BioGRID) [PMID 35256949]; PRNP (IntAct/BioGRID) [PMID 29791485]; PSMG4 (BioGRID) [PMID 26344197]; RNASET2 (BioGRID) [PMID 22939629]; S100A11 (BioGRID) [PMID 35831314]; SEC14L2 (BioGRID) [PMID 35831314]; SELENBP1 (BioGRID) [PMID 35831314]; SOD2 (BioGRID) [PMID 35831314]; SORD (BioGRID) [PMID 26344197]; SUCLA2 (BioGRID) [PMID 22939629]; SUCLG1 (BioGRID) [PMID 31536960]; SUCLG2 (BioGRID) [PMID 31536960]; TENT5C (BioGRID) [PMID 32963011]; TIMM9 (BioGRID) [PMID 22939629]; TKFC (BioGRID) [PMID 35831314]; TMED10 (BioGRID) [PMID 22939629]; TMEM177 (BioGRID) [PMID 22939629]; TOR1AIP1 (BioGRID) [PMID 22939629]; TPI1 (BioGRID) [PMID 26344197, 31536960]; TRIM67 (BioGRID) [PMID 36215168].